# AGCUGGG

Organism: Mus musculus
Source: miEAA, miRBase Seed family mature

microRNAs (2):
- mmu-miR-7669-3p
- mmu-miR-7688-5p
